foregut-midgut junction mesenchyme
Mus musculus, Alliance of Genome Resources curated wild-type expression

Identifier: EMAPA:16364
Parent terms: is a gut mesenchyme; part of foregut-midgut junction
Child terms with annotated genes: pancreas mesenchyme (93); pancreas primordium mesenchyme (10)
Aspect: anatomical structure

Genes expressed here (7):
- Fgf10 (fibroblast growth factor 10): (TS18, RT-PCR) PMID:11748146; (TS18, RNA in situ) PMID:11748146; 3 more
- Foxf1 (forkhead box F1): (TS15, knock-in reporter) PMID:11809759
- Gpx7 (glutathione peroxidase 7): (TS23, RNA in situ) PMID:21267068
- Hlx (H2.0-like homeobox): (TS17, RNA in situ) PMID:8901056
- Isl1 (ISL1 transcription factor, LIM/homeodomain): (TS16, immunohistochemistry) PMID:11960711; (TS14, immunohistochemistry) PMID:16386727; 1 more
- Nes (nestin): (TS16, immunohistochemistry) PMID:11960711
- Tle3 (transducin-like enhancer of split 3): (TS15, immunohistochemistry) PMID:20108349

Further genes annotated to more specific terms (93):
- Adamts10 (ADAM metallopeptidase with thrombospondin type 1 motif 10)
- Akap12 (A kinase anchor protein 12)
- Alcam (activated leukocyte cell adhesion molecule)
- Arc (activity regulated cytoskeletal-associated protein)
- Axin2 (axin 2)
- Bgn (biglycan)
- Bsg (basigin)
- Cd34 (CD34 antigen)
- Cdkn1c (cyclin dependent kinase inhibitor 1C)
- Ceacam1 (CEA cell adhesion molecule 1)
- Col14a1 (collagen, type XIV, alpha 1)
- Col15a1 (collagen, type XV, alpha 1)
- Col1a1 (collagen, type I, alpha 1)
- Col1a2 (collagen, type I, alpha 2)
- Col3a1 (collagen, type III, alpha 1)
- Col5a2 (collagen, type V, alpha 2)
- Col6a1 (collagen, type VI, alpha 1)
- Creb3l1 (cAMP responsive element binding protein 3-like 1)
- Ctnnb1 (catenin beta 1)
- Cxcl12 (C-X-C motif chemokine ligand 12)
- Dcn (decorin)
- Eln (elastin)
- Emilin1 (elastin microfibril interfacer 1)
- Ets1 (Ets proto-oncogene 1, transcription factor)
- Eva1b (eva-1 homolog B)
- Fbln2 (fibulin 2)
- Fbn2 (fibrillin 2)
- Fgf7 (fibroblast growth factor 7)
- Foxd3 (forkhead box D3)
- Gas1 (growth arrest specific 1)
- Gpc6 (glypican 6)
- Gsn (gelsolin)
- Gypc (glycophorin C)
- Hgf (hepatocyte growth factor)
- Hmgn2 (high mobility group nucleosomal binding domain 2)
- Hoxa6 (homeobox A6)
- Hoxb6 (homeobox B6)
- Hoxc6 (homeobox C6)
- Igf2 (insulin-like growth factor 2)
- Igfbp5 (insulin-like growth factor binding protein 5)
- Isl2 (insulin related protein 2 (islet 2))
- Itih2 (inter-alpha trypsin inhibitor, heavy chain 2)
- Klf4 (Kruppel-like transcription factor 4 (gut))
- Loxl3 (lysyl oxidase-like 3)
- Lrg1 (leucine-rich alpha-2-glycoprotein 1)
- Mdk (midkine)
- Meis1 (Meis homeobox 1)
- Mfap2 (microfibrillar-associated protein 2)
- Mmp2 (matrix metallopeptidase 2)
- Myorg (myogenesis regulating glycosidase (putative))
- Neo1 (neogenin)
- Nfib (nuclear factor I/B)
- Nhp2 (NHP2 ribonucleoprotein)
- Nid1 (nidogen 1)
- Nkx2-3 (NK2 homeobox 3)
- Ogn (osteoglycin)
- Olfml3 (olfactomedin-like 3)
- Osr1 (odd-skipped related transcription factor 1)
- Osr2 (odd-skipped related 2)
- Pcdh1 (protocadherin 1)
- Plagl1 (pleiomorphic adenoma gene-like 1)
- Prrx1 (paired related homeobox 1)
- Ptn (pleiotrophin)
- Pygo1 (pygopus 1)
- Pygo2 (pygopus 2)
- Qsox1 (quiescin Q6 sulfhydryl oxidase 1)
- Rcn3 (reticulocalbin 3, EF-hand calcium binding domain)
- Rgs5 (regulator of G-protein signaling 5)
- Rian (RNA imprinted and accumulated in nucleus)
- S100a11 (S100 calcium binding protein A11)
- Scara3 (scavenger receptor class A, member 3)
- Sdc1 (syndecan 1)
- Sdc2 (syndecan 2)
- Serping1 (serine (or cysteine) peptidase inhibitor, clade G, member 1)
- Sfrp1 (secreted frizzled-related protein 1)
- Smad1 (SMAD family member 1)
- Smad5 (SMAD family member 5)
- Smad9 (SMAD family member 9)
- Sparcl1 (SPARC-like 1)
- Syt6 (synaptotagmin VI)
- Tagln (transgelin)
- Tbx2 (T-box 2)
- Tbx3 (T-box 3)
- Tcf21 (transcription factor 21)
- Tcf7l2 (transcription factor 7 like 2, T cell specific, HMG box)
- Tgm2 (transglutaminase 2, C polypeptide)
- Timp3 (tissue inhibitor of metalloproteinase 3)
- Tlx1 (T cell leukemia, homeobox 1)
- Tmsb4x (thymosin, beta 4, X chromosome)
- Tpm1 (tropomyosin 1, alpha)
- Vim (vimentin)
- Wnt5a (WNT family member 5A)
- Wwtr1 (WW domain containing transcription regulator 1)
